Organism: Caenorhabditis elegans
Source: Alliance of Genome Resources disease annotations
Evidence codes: IEA electronic annotation

Associated genes (21):
- lec-10 (Galectin): marker via orthology, IEA based on LGALS3 (Hsa)
- nhr-48 (Nuclear hormone receptor family member nhr-48;Nuclear receptor domain-containing protein): implicated via orthology, IEA based on VDR (Hsa)
- lec-6 (Galectin): marker via orthology, IEA based on LGALS3 (Hsa)
- lec-8 (putative galaptin lec-8): marker via orthology, IEA based on LGALS3 (Hsa)
- F49F1.11 (Galectin): marker via orthology, IEA based on LGALS3 (Hsa)
- hsp-60 (Chaperonin homolog Hsp-60, mitochondrial;Heat shock protein 60): marker via orthology, IEA based on HSPD1 (Hsa)
- egrh-2 (C2H2-type domain-containing protein): marker via orthology, IEA based on EGR1 (Hsa)
- lec-7 (putative galaptin lec-7): marker via orthology, IEA based on LGALS3 (Hsa)
- daf-12 (Nuclear hormone receptor HR3;Nuclear hormone receptor family member daf-12): implicated via orthology, IEA based on VDR (Hsa)
- F46A8.3 (Galectin): marker via orthology, IEA based on LGALS3 (Hsa)
- egrh-1 (Early growth response factor homolog 1): marker via orthology, IEA based on EGR1 (Hsa)
- F49F1.9 (Galectin): marker via orthology, IEA based on LGALS3 (Hsa)
- lec-9 (Galectin): marker via orthology, IEA based on LGALS3 (Hsa)
- unc-62 (Homeobox protein unc-62): marker via orthology, IEA based on MEIS2 (Hsa)
- ogt-1 (UDP-N-acetylglucosamine--peptide N-acetylglucosaminyltransferase;protein O-GlcNAc transferase): marker via orthology, IEA based on OGT (Hsa)
- enol-1 (Enolase): marker via orthology, IEA based on Eno3 (Rno)
- ZK484.7 (Protein-tyrosine phosphatase): marker via orthology, IEA based on PTPN1 (Hsa)
- F49F1.18 (Galectin): marker via orthology, IEA based on LGALS3 (Hsa)
- tax-6 (Serine/threonine-protein phosphatase 2B catalytic subunit): implicated via orthology, IEA based on PPP3CB (Hsa)
- zmp-5 (Peptidase metallopeptidase domain-containing protein): implicated via orthology, IEA based on MMP1 (Hsa)
- sptf-1 (Specificity protein transcription factor 1): marker via orthology, IEA based on SP7 (Hsa)

Further genes annotated to more specific terms (157):
mlc-2, aipl-1, cyp-14A1, fat-3, ser-1, cyp-33C4, C53A5.17, coa-5, cyp-33C9, nsun-1, rfc-2, igdb-2, ahr-1, ced-3, cyp-35C1, unc-22, ced-9, unc-27, F25B4.7, mtcu-1, myo-3, cyp-36A1, tnt-2, nmat-2, cyp-35A5,
cyp-35A2, cyp-33C3, unc-78, mlc-1, C27A7.3, srp-8, act-2, ant-1.2, C47E12.2, clp-4, orai-1, cyp-14A5, deb-1, let-60, cyp-33C2, ndua-7, cyp-33A1, lmp-2, C27F2.4, srp-6, jph-1, mlc-4, hum-8, cyp-33C11, glp-1,
cyp-34A7, nmat-1, acdh-13, cyp-35A1, cyp-35B2, daf-2, cyp-33C1, unc-54, cyp-14A4, enpp-1, cyp-35B1, tni-3, dnj-18, cmd-1, lgg-2, scav-6, cyp-33E2, cyp-35A4, cyp-34A6, tni-4, cyp-34A8, ccb-1, cyp-34A1, mtpn-1, cox-15,
cyp-33B1, lin-12, F44B9.8, act-1, stim-1, myo-1, sco-1, scav-3, clp-7, cyp-23A1, cyp-34A9, tnt-4, csq-1, cyp-35B3, cyp-34A5, myo-5, src-2, lev-11, cyp-34A10, clp-6, nsun-5, cts-1, act-4, gas-1, daf-9,
sdhd-1, cpl-1, bec-1, clp-3, ant-1.1, cyp-14A2, srp-2, acn-1, K12C11.1, cyp-35D1, cox-6B, mup-2, egl-19, cyp-33C5, cyp-34A2, myo-2, cri-2, fhod-1, ant-1.3, tni-1, mlc-5, K03B8.6, cyp-33C12, lmp-1, fnip-2,
ptp-2, mlp-1, scav-4, let-23, tnt-3, clp-1, timp-1, cyp-33E1, spe-15, lat-1, drr-2, src-1, cyp-33C7, srp-7, cav-1, dlg-1, mom-5, cfz-2, fat-4, aakg-1, fln-1, Y105C5A.24, W09G3.7, scav-1, dach-1,
cyp-33C6, elac-2, ant-1.4, scav-5, cyp-33C8, nduf-2.2, cyp-35A3

Disease: aortic valve stenosis
An aortic valve disease that is characterized by narrowing of the heart's aortic valve opening.
Identifier: DOID:1712
Synonyms: aortic stenoses; aortic stenosis; aortic valve stenoses; AS; rheumatic aortic stenosis; rheumatic aortic valve stenosis
Parent terms: is a aortic valve disease; is a Ventricular Outflow Obstruction
Child terms with annotated genes: supravalvular aortic stenosis (14); subvalvular aortic stenosis (140); Calcification of Aortic Valve (4)
